Organism: Rattus norvegicus
Source: Rat Genome Database disease ontology annotations
Evidence codes: ISO sequence orthology

Genes annotated directly (1):
- Slc12a2 (solute carrier family 12 member 2): ISO from OMIM; ISO from ClinVar PMID:25741868

Disease: autosomal dominant nonsyndromic deafness 78
An autosomal dominant nonsyndromic deafness characterized by congenital onset of profound bilateral sensorineural hearing loss affecting all frequencies that has material basis in heterozygous mutation in the carboxy-terminal domain of the SLC12A2 gene on chromosome 5q23.3.
Identifier: DOID:0112159
Synonyms: autosomal dominant deafness 78; DFNA78; HEARING LOSS, AUTOSOMAL DOMINANT 78
Parent terms: is a autosomal dominant nonsyndromic deafness
